microRNA set: regulation of telomerase activity (GO:0051972)
Species: Homo sapiens
Database: miEAA, GO Annotations indirect mature

microRNAs (177):
hsa-let-7b-5p, hsa-miR-100-5p, hsa-miR-101-3p, hsa-miR-101-5p, hsa-miR-106a-5p, hsa-miR-106b-5p, hsa-miR-1238-3p, hsa-miR-1260b, hsa-miR-1279, hsa-miR-1306-5p, hsa-miR-15a-5p, hsa-miR-15b-5p, hsa-miR-16-5p, hsa-miR-17-5p, hsa-miR-181a-5p, hsa-miR-181b-5p, hsa-miR-181c-5p, hsa-miR-181d-5p, hsa-miR-1827, hsa-miR-185-5p, hsa-miR-186-3p, hsa-miR-187-5p, hsa-miR-18a-3p, hsa-miR-18a-5p, hsa-miR-18b-5p,
hsa-miR-1910-3p, hsa-miR-195-5p, hsa-miR-19b-3p, hsa-miR-203a-3p, hsa-miR-208a-5p, hsa-miR-208b-5p, hsa-miR-20a-5p, hsa-miR-20b-5p, hsa-miR-216b-3p, hsa-miR-218-5p, hsa-miR-219b-3p, hsa-miR-221-3p, hsa-miR-222-3p, hsa-miR-223-3p, hsa-miR-2276-5p, hsa-miR-2467-3p, hsa-miR-26a-5p, hsa-miR-26b-5p, hsa-miR-29b-2-5p, hsa-miR-302a-3p, hsa-miR-302b-3p, hsa-miR-302c-3p, hsa-miR-302d-3p, hsa-miR-302e, hsa-miR-302f,
hsa-miR-30a-5p, hsa-miR-30b-5p, hsa-miR-30c-1-3p, hsa-miR-30c-5p, hsa-miR-30d-5p, hsa-miR-30e-5p, hsa-miR-3124-3p, hsa-miR-3133, hsa-miR-3136-3p, hsa-miR-3144-3p, hsa-miR-331-3p, hsa-miR-335-5p, hsa-miR-342-3p, hsa-miR-3612, hsa-miR-371a-5p, hsa-miR-371b-5p, hsa-miR-372-3p, hsa-miR-372-5p, hsa-miR-373-3p, hsa-miR-373-5p, hsa-miR-374a-5p, hsa-miR-376c-3p, hsa-miR-377-3p, hsa-miR-378a-5p, hsa-miR-3929,
hsa-miR-421, hsa-miR-4262, hsa-miR-4279, hsa-miR-432-5p, hsa-miR-4438, hsa-miR-4454, hsa-miR-4478, hsa-miR-4501, hsa-miR-4537, hsa-miR-4649-3p, hsa-miR-4659a-3p, hsa-miR-4659b-3p, hsa-miR-4695-5p, hsa-miR-4722-5p, hsa-miR-4735-3p, hsa-miR-4747-3p, hsa-miR-4768-3p, hsa-miR-484, hsa-miR-485-5p, hsa-miR-495-3p, hsa-miR-5007-3p, hsa-miR-505-3p, hsa-miR-519d-3p, hsa-miR-520a-3p, hsa-miR-520b-3p,
hsa-miR-520c-3p, hsa-miR-520d-3p, hsa-miR-520e-3p, hsa-miR-526b-3p, hsa-miR-543, hsa-miR-548a-5p, hsa-miR-548ab, hsa-miR-548ad-5p, hsa-miR-548ae-5p, hsa-miR-548ak, hsa-miR-548am-5p, hsa-miR-548ap-5p, hsa-miR-548aq-5p, hsa-miR-548ar-5p, hsa-miR-548as-5p, hsa-miR-548au-5p, hsa-miR-548ay-5p, hsa-miR-548az-5p, hsa-miR-548b-5p, hsa-miR-548bb-5p, hsa-miR-548c-5p, hsa-miR-548d-5p, hsa-miR-548h-5p, hsa-miR-548i, hsa-miR-548j-5p,
hsa-miR-548n, hsa-miR-548o-5p, hsa-miR-548t-5p, hsa-miR-548u, hsa-miR-548v, hsa-miR-548w, hsa-miR-548y, hsa-miR-5580-3p, hsa-miR-5589-3p, hsa-miR-559, hsa-miR-561-5p, hsa-miR-5683, hsa-miR-5688, hsa-miR-572, hsa-miR-616-5p, hsa-miR-642a-3p, hsa-miR-642a-5p, hsa-miR-642b-3p, hsa-miR-650, hsa-miR-6504-3p, hsa-miR-6511a-5p, hsa-miR-659-3p, hsa-miR-665, hsa-miR-670-3p, hsa-miR-6746-5p,
hsa-miR-6759-3p, hsa-miR-6771-5p, hsa-miR-6808-5p, hsa-miR-6830-5p, hsa-miR-6840-3p, hsa-miR-6845-3p, hsa-miR-6875-3p, hsa-miR-6881-3p, hsa-miR-6884-5p, hsa-miR-6892-3p, hsa-miR-6893-5p, hsa-miR-7-1-3p, hsa-miR-7-2-3p, hsa-miR-7151-3p, hsa-miR-7155-3p, hsa-miR-7160-5p, hsa-miR-7161-5p, hsa-miR-769-5p, hsa-miR-802, hsa-miR-8070, hsa-miR-8087, hsa-miR-8485, hsa-miR-877-3p, hsa-miR-92a-3p, hsa-miR-92b-3p,
hsa-miR-93-5p, hsa-miR-940
